Regulator: Nap1l2 (nucleosome assembly protein 1-like 2)
Species: Mus musculus
Database: RegNetwork

Targets (8):
- Hnrnpc (heterogeneous nuclear ribonucleoprotein C)
- Mtf2 (metal response element binding transcription factor 2)
- Nap1l1 (nucleosome assembly protein 1-like 1)
- Nap1l3 (nucleosome assembly protein 1-like 3)
- Nap1l4 (nucleosome assembly protein 1-like 4)
- Nap1l5 (nucleosome assembly protein 1-like 5)
- Setbp1 (SET binding protein 1)
- Tceal8 (transcription elongation factor A (SII)-like 8)
